freeze-thaw resistance: decreased
Candida albicans SC5314, Candida Genome Database phenotype annotations

The level of resistance to one or more cycles of freezing and thawing.

Genes whose perturbation gives this phenotype (1):
- AQY1 (Aqy1p): null, homozygous diploid, classical genetics PMID:16204575; repressible, heterozygous diploid, classical genetics PMID:16204575
